Curated Gene Ontology annotations of one organism
Evidence codes: EXP inferred from experiment; ISS sequence or structural similarity

extracellular region (cellular component, GO:0005576)
- P86695 (Serum amyloid P-component): located in, EXP PMID:9639088

nuclear receptor activity (molecular function, GO:0004879)
- thra (Thyroid hormone receptor alpha): enables, ISS

thyroid hormone binding (molecular function, GO:0070324)
- thra: enables, ISS

Organism: Hippoglossus hippoglossus
